Organism: Mus musculus
Source: miEAA, GO Annotations indirect mature

microRNAs (24):
mmu-miR-144-3p, mmu-miR-17-5p, mmu-miR-15a-5p, mmu-miR-466i-3p, mmu-miR-20b-5p, mmu-miR-381-3p, mmu-miR-499-5p, mmu-miR-125a-5p, mmu-miR-329-3p, mmu-miR-150-5p, mmu-miR-16-5p, mmu-miR-124-3p, mmu-miR-126a-3p, mmu-miR-466f-3p, mmu-miR-29b-3p, mmu-miR-106a-5p, mmu-miR-17-3p, mmu-miR-362-3p, mmu-miR-146a-5p, mmu-miR-93-5p, mmu-miR-146a-3p, mmu-miR-340-5p, mmu-miR-20a-5p, mmu-miR-539-3p

microRNA set: T-helper 1 type immune response (GO:0042088)
